Transcription factor: SET2 (histone methyltransferase SET2)
Species: Saccharomyces cerevisiae
Database: TFLink, small- and large-scale evidence

Targets (503):
ACO1 ADE13 ADE16 AGE1 AGP1 AGP2 AHC1 AIM18 AIM29 ALG14 ALO1 AMD2 AMF1 ANB1 ANP1 ANT1 API2 ARA2 ARB1 ARC15 ARC35 ARE2 ARG4 ARG80 ARO8
ARP8 ASF1 ASI1 ASI3 ASK10 ASM4 ASN1 AST2 ATF2 ATG31 ATG36 ATG41 ATG7 ATP1 ATP25 AXL2 BAT2 BCP1 BEM2 BMT6 BNA7 BOI2 BOL3 BOP3 BUD20
BUD9 BUL1 BUR6 CAP2 CCS1 CCT4 CCW12 CCW22 CDC11 CDC123 CDC4 CDC42 CHD1 CHO2 CHS7 CIT1 CLB6 CLG1 CNB1 COA4 COP1 CPR1 CPR2 CPR8 CTK2
CTK3 CUE5 CUP9 CWC22 CWP2 CYC1 CYR1 CYS3 DBP6 DCD1 DCS2 DDR2 DEF1 DIA3 DIN7 DIP5 DPH6 DPM1 DRS2 EAF3 ECL1 ECM12 ECM3 ECM33 EEB1
ELA1 ELO1 ENP1 ENT2 ENT5 ENV9 ERG1 ERG11 ERG25 ERG27 ERG3 ERG5 ERP2 ERV29 EST3 EXG1 FAA1 FAS1 FAS2 FBP1 FCF1 FCP1 FLX1 FMP25 FRE8
FUI1 FUS1 FYV4 FYV6 FYV8 GAL1 GAL10 GAL80 GAR1 GAT2 GCD6 GCG1 GCN20 GGC1 GIC1 GIC2 GID8 GIP3 GIS4 GLG2 GLT1 GMC1 GNA1 GPC1 GPD1
GPD2 GRX3 GUT2 GYP5 GYP7 HAA1 HIS2 HMS2 HMX1 HOG1 HOM2 HOR7 HPC2 HPF1 HSP42 HUG1 HYM1 HYP2 ICT1 IDH2 IES2 ILS1 IML2 IOC2 IOC4
IPT1 IRC13 IRC16 IRC19 IRC9 ISA1 ISC10 ISU1 KAE1 KAP95 KCC4 KEX1 KRE33 KRE6 KRE9 KTI11 LAG2 LAP2 LAT1 LCB3 LCL1 LIA1 LSM7 LSM8 LST8
LYS1 MAM3 MBP1 MCH1 MDH2 MDM35 MDM38 MDV1 MHF2 MIM1 MIM2 MLH2 MNL2 MNN11 MNN9 MOG1 MPD2 MPM1 MPS3 MRK1 MRP17 MRP4 MRPL13 MRPL28 MRPL3
MRPL37 MRS3 MSB2 MSN4 MSS1 MTC7 MTL1 MTR3 MUD1 MUP1 MUS81 MYO3 NAT4 NBL1 NCA3 NCE102 NCS6 NGL3 NMA1 NMA111 NOC4 NOG1 NOG2 NOP12 NOT5
NPA3 NPC2 NPY1 NSE1 NSE3 NTO1 NUP159 NUP192 OAF1 OAR1 OCA1 OCA5 OPI11 OST3 OSW2 PAH1 PAU7 PCL1 PCP1 PDR15 PDR16 PDR5 PDS5 PET112 PEX2
PEX22 PEX25 PEX27 PEX8 PGA2 PGM1 PHM8 PHO86 PLN1 PMD1 PMP1 PNC1 POA1 POL32 POR1 PPQ1 PRE1 PRE6 PRE7 PRM4 PRP6 PRY2 PSF1 PTP3 PUB1
PUP3 PYC2 RAD23 RAD54 RAD7 RAS2 RAX2 RBA50 RCF2 RCM1 REC8 RFC4 RGM1 RIM1 RIM4 RIM8 RKR1 RNH70 RPA14 RPB9 RPF1 RPL12A RPL14A RPL16A RPL16B
RPL20B RPL21A RPL23B RPL24A RPL24B RPL25 RPL26A RPL30 RPL31A RPL33B RPL34A RPL35A RPL36B RPL39 RPL42A RPL42B RPL6A RPL6B RPM2 RPP2A RPS0B RPS15 RPS17A RPS17B RPS18A
RPS19B RPS1A RPS1B RPS21B RPS22A RPS24A RPS27B RPS4A RPS6A RPS6B RPS8A RPS8B RPT2 RRD1 RRP42 RSC4 RSM27 RTT105 RUP1 RXT3 SAT4 SBA1 SDH2 SDP1 SEC12
SEC23 SES1 SFL1 SGO1 SHC1 SHR5 SHS1 SIS2 SIZ1 SKI8 SKN1 SKP1 SLK19 SLM2 SLM4 SLM6 SLO1 SLU7 SLX8 SLY1 SMF3 SMX3 SNA2 SNF11 SNQ2
SPC34 SPO20 SPT7 SPT8 SRL1 SRL4 SSB1 STE20 SUR1 SWD2 SWI3 SYN8 TAF8 TAH18 TCB1 TCM62 TDA7 TEC1 TEF1 TEM1 TES1 TGL2 THI21 THP1 TIF4631
TIM10 TKL2 TLD1 TMA10 TMC1 TPO2 TRF5 TRM13 TRP4 TRS120 TSR3 TSR4 TWF1 TY1A-A TY1A-DR3 TY1A-DR4 TY1A-DR5 TY1A-GR3 TY1A-ML1 TY1A-ML2 TY1A-NL2 TY1A-OR TY1A-PL TY1A-PR1 TY1A-PR3
TY1B-DR3 TY1B-DR4 TY1B-DR5 TY1B-GR3 TY1B-ML1 TY1B-ML2 TY1B-NL2 TY1B-OR TY1B-PL TY1B-PR1 TY1B-PR3 TY2A-DR1 TY2A-OR1 TY2B-DR1 TY2B-OR1 TY3A-G TY3B-G TYW3 UBI4 UBP10 UBP9 UBX6 UFO1 UGA4 UIP5
URA4 UTH1 UTP20 UTP22 UTP6 UTP7 VMA3 VMA6 VMA7 VOA1 VPH2 VPS71 VPS8 WSC4 YAP7 YET3 YGK3 YHI9 YLH47 YML6 YNG1 YOP1 YOS1 YPP1 YPQ1
YRF1-6 YSP2 YVC1
